# neurodevelopmental disorder with microcephaly and movement abnormalities

Organism: Homo sapiens
Source: GenCC gene-disease validity submissions

Genes (1):
- TTI1 (TELO2 interacting protein 1): strong (autosomal recessive, Broad Center for Mendelian Genomics) PMID:26539891 PMID:27435318; strong (autosomal recessive, PanelApp Australia) PMID:26539891 PMID:30315573

Identifier: MONDO:0957531
